# interleukin-35 complex

Organism: Gallus gallus
Source: Gene Ontology annotations
Aspect: cellular component
Evidence codes: IEA electronic annotation

A protein complex that is composed of an interleukin-12 alpha subunit (p35, product of the IL12A gene) and an EBI3 subunit and is secreted into the extracellular space.

Genes annotated directly (1):
- IL12A (interleukin 12A): part of, IEA

Identifier: GO:0070745
Synonyms: IL-35 complex
Parent terms: is a extracellular protein-containing complex
